Organism: Pseudomonas aeruginosa PAO1
Source: Gene Ontology annotations
Aspect: molecular function
Evidence codes: IEA electronic annotation

Genes annotated directly (1):
- nosZ: enables, IEA

GO term: nitrous-oxide reductase activity
Catalysis of the reaction: H2O + 2 cytochrome c + nitrogen = 2 reduced cytochrome c + nitrous oxide.
Identifier: GO:0050304
Parent terms: is a oxidoreductase activity, acting on other nitrogenous compounds as donors, cytochrome as acceptor
